procentriole
Sus scrofa, Gene Ontology annotations

A cellular structure that is the site of a developing centriole, which will become a microtubule organizing center. During the canonical pathway of centriole duplication that occurs during the cell division cycle, procentrioles grow at the proximal ends of both mother and daughter centrioles. In the newly divided cells, the original mother and daughter centrioles become mother centrioles while the procentrioles become the new daughter centrioles. Procentrioles can also arise from de novo pathways that occur in multiciliated cells. In ciliated epithelial cells, numerous procentrioles arise form electron dense material referred to as fibrous granules and deuterosomes. The pathway of procentriole formation in multiciliated protists appears to be similar to that in mammalian multiciliated epithelium. In sperm of primitive land plants, multiple procentrioles are formed from a blepharoplast giving rise to multicilated sperm cells.

Identifier: GO:0120098
Parent terms: is a cellular anatomical structure; part of cytoplasm
Aspect: cellular component
Evidence codes: IEA electronic annotation

Genes annotated directly (3):
- CEP152 (centrosomal protein 152): located in, IEA
- PLK4 (polo like kinase 4): located in, IEA
- CEP192 (centrosomal protein 192): located in, IEA
